Gene list: GOBP_REGULATION_OF_COMPLEMENT_ACTIVATION_ALTERNATIVE_PATHWAY
Species: Mus musculus
Database: MSigDB 2026.2.Mm, GO biological process
Description: regulation of complement activation, alternative pathway
Exact source: GO:0030451

Members (7):
C3 Cfh Cfhr4 Cfi Cfp Susd4 Vsig4
